Organism: Drosophila melanogaster
Source: Gene Ontology annotations
Aspect: molecular function
Evidence codes: EXP inferred from experiment; IEA electronic annotation; ISS sequence or structural similarity

Genes annotated directly (1):
- Elp3 (Elongator complex protein 3): enables, EXP PMID:36302967; IEA; ISS

GO term: tRNA uridine(34) acetyltransferase activity
Catalysis of the reaction: acetyl-CoA + H2O + S-adenosyl-L-methionine + uridine(34) in tRNA = 5'-deoxyadenosine + carboxymethyluridine(34) in tRNA + CoA + 2 H+ + L-methionine.
Identifier: GO:0106261
Parent terms: is a acetyltransferase activity; is a catalytic activity, acting on a tRNA
